Organism: Dictyostelium discoideum
Source: Gene Ontology annotations
Aspect: molecular function
Evidence codes: IDA direct assay; IEA electronic annotation; ISS sequence or structural similarity

Genes annotated directly (2):
- cprG (cysteine proteinase): enables, IDA PMID:7639520; IEA
- gmsA (hypothetical protein): enables, IEA; ISS PMID:12963116

Genes annotated directly: enables, IEA (29):
DDB_G0288563, cprA, DDB_G0272742, DDB_G0289557, DDB_G0288221, atg4-1, atg4-2, DDB_G0293508, DDB_G0281077, DDB_G0286055, ctsZ, DDB_G0282991, cprF, cprE, DDB_G0278401, cprC, DDB_G0274385, DDB_G0281079, DDB_G0276111, DDB_G0280187, DDB_G0292290, ctsB, senp8, DDB_G0291191, cprB,
DDB_G0292462, DDB_G0272298, DDB_G0283753, cprD

Shown not to apply (1):
- cfaD (cathepsin L-like proteinase): enables, IDA PMID:18611962

Further genes annotated to more specific terms (39):
gghA, DDB_G0274961, DDB_G0285907, DDB_G0274795, uch1, yod1, DDB_G0274207, DDB_G0269646, DDB_G0275415, DDB_G0288689, DDB_G0277689, DDB_G0267906, DDB_G0271348, ubpB, cplA, ubpA, DDB_G0274827, uch2, gghB, DDB_G0271798, DDB_G0290325, DDB_G0282953, usp39, pcp, DDB_G0284381,
usp40, DDB_G0292046, DDB_G0279375, usp7, DDB_G0268872, usp12, DDB_G0282463, pigK, usp14, DDB_G0270416, fam63B, fam63A, DDB_G0277251, DDB_G0284757

GO term: cysteine-type peptidase activity
Catalysis of the hydrolysis of peptide bonds in a polypeptide chain by a mechanism in which the sulfhydryl group of a cysteine residue at the active center acts as a nucleophile.
Identifier: GO:0008234
Parent terms: is a peptidase activity
Child terms with annotated genes: cysteine-type endopeptidase activity (34); cysteine-type deubiquitinase activity (31); deSUMOylase activity (3); gamma-glutamyl-peptidase activity (2); cysteine-type exopeptidase activity (4); deUFMylase activity (1)
